microRNA set: DNA translocase activity (GO:0015616)
Species: Mus musculus
Database: miEAA, GO Annotations indirect mature

microRNAs (2):
mmu-miR-541-5p, mmu-miR-324-3p
